GO term: negative regulation of ruffle assembly
Species: Danio rerio
Database: Gene Ontology annotations
Description: Any process that stops, prevents or reduces the frequency, rate or extent of ruffle assembly.
Identifier: GO:1900028
Synonyms: down regulation of membrane ruffle formation; down regulation of membrane ruffling; negative regulation of membrane ruffle formation; negative regulation of membrane ruffling
Parent terms: is a negative regulation of plasma membrane bounded cell projection assembly; is a regulation of ruffle assembly
Regulates: negatively regulates ruffle assembly
Aspect: biological process
Evidence codes: IBA biological aspect of ancestor

Genes annotated directly (2):
- arhgap24 (Rho GTPase activating protein 24): involved in, IBA
- si:ch211-247j9.1 (si:ch211-247j9.1): involved in, IBA
